VACTERL association
Mus musculus, Rat Genome Database disease ontology annotations

A syndrome that is characterized by the presence of at least three of the following: vertebral defects, anal atresia, cardiac defects, tracheo-esophageal fistula, renal anomalies, and limb abnormalities.

Identifier: DOID:14679
Synonyms: VACTEL association; VACTERL/VATER association; VACTERL Syndrome; VATER Association; Vertebral Anal Tracheoesophageal Esophageal Radial anomalies; vertebral defects, anal atresia, tracheoesophageal fistula with esophageal atresia, and radial dysplasia
Parent terms: is a imperforate anus; is a congenital heart disease; is a syndrome; is a Congenital Limb Deformities; is a Tracheoesophageal Fistula
Child terms with annotated genes: X-linked VACTERL association (5)
Evidence codes: IAGP association of genotype and phenotype; IMP mutant phenotype; ISO sequence orthology

Genes annotated directly (13):
- Fn1 (fibronectin 1): ISO PMID:14986037
- Loxhd1 (lipoxygenase homology domains 1): ISO from ClinVar PMID:24033266
- Shank1 (SH3 and multiple ankyrin repeat domains 1): ISO from ClinVar
- Hoxd13 (homeobox D13): ISO from CTD PMID:19006232
- Foxf1 (forkhead box F1): ISO from ClinVar PMID:2629409
- Gli3 (GLI-Kruppel family member GLI3): IMP PMID:11172440
- Myh14 (myosin, heavy polypeptide 14): ISO from ClinVar
- Shh (sonic hedgehog signaling molecule): ISO PMID:12632369
- Tubb4a (tubulin, beta 4A class IVA): ISO from ClinVar PMID:25741868
- Pcsk5 (proprotein convertase subtilisin/kexin type 5): IAGP from MouseDO; IAGP PMID:18519639; ISO from CTD PMID:18519639
- Trap1 (TNF receptor-associated protein 1): ISO from ClinVar PMID:25741868
- Gli2 (GLI-Kruppel family member GLI2): IMP PMID:11172440
- Cdh23 (cadherin related 23 (otocadherin)): ISO from ClinVar PMID:28492532

Genes annotated directly: IAGP from MouseDO (5):
Cplane2, Dync2h1, Ift172, Qsox1, Tbc1d32

Further genes annotated to more specific terms (5):
Pten, Sall1, Baz1a, Fancb, Zic3
